# regulation of calcium-mediated signaling

Organism: Macaca mulatta
Source: Gene Ontology annotations
Aspect: biological process
Evidence codes: IBA biological aspect of ancestor; IEA electronic annotation

Any process that modulates the frequency, rate or extent of calcium-mediated signaling, the process in which a cell uses calcium ions to convert an extracellular signal into a response.

Genes annotated directly (7):
- A0A1D5RAZ7: involved in, IBA
- BST1 (bone marrow stromal cell antigen 1): involved in, IEA
- CMKLR1 (chemerin chemokine-like receptor 1): involved in, IBA; IEA
- JPT2 (Jupiter microtubule associated homolog 2): involved in, IEA
- RGN (regucalcin): involved in, IBA
- SELENOK (selenoprotein K): involved in, IBA; IEA
- TMBIM4 (transmembrane BAX inhibitor motif containing 4): involved in, IEA

Further genes annotated to more specific terms (51):
PDGFRA, PRNP, MYOZ1, CHERP, GSK3B, IAPP, PTPRC, PTBP1, APP, DYRK2, LMCD1, EFHB, CAMTA1, HOMER3, EDN2, MYOZ2, CDH13, CD22, RAMP3, CALCR, CA8, CCL3, SLA2, SPPL3, P2RX4,
NEUROD2, PCP4, C9H10orf71, FHL2, INPP5A, GRM5, CHP1, NMUR1, CHP2, LACRT, GPR62, SLC9A1, HOMER2, IGF1, ATP2B4, CIB1, EDN1, ITPR1, ACTN3, HTT, RCAN1, TREM2, FKBP1B, SLC24A4, PDGFRB,
LRRK2

Identifier: GO:0050848
Synonyms: regulation of calcium-mediated signalling
Parent terms: is a regulation of intracellular signal transduction
Regulates: regulates calcium-mediated signaling
Child terms with annotated genes: negative regulation of calcium-mediated signaling (18); positive regulation of calcium-mediated signaling (32); regulation of calcineurin-mediated signaling (24); regulation of CAMKK-AMPK signaling cascade (4)
